TG(20:3(5Z,8Z,11Z)/22:5(7Z,10Z,13Z,16Z,19Z)/24:1(15Z))
Homo sapiens, Harmonizome dataset HMDB Metabolites of Enzymes

Link: http://www.hmdb.ca/metabolites/HMDB51357
Set type: metabolite
Association: protein-metabolite associations by manual literature curation
Measurement: association by literature curation

Genes (34):
- APOA1 (apolipoprotein A1)
- APOA4 (apolipoprotein A4)
- APOA5 (apolipoprotein A5)
- APOB (apolipoprotein B)
- APOC3 (apolipoprotein C3)
- APOE (apolipoprotein E)
- CD36 (CD36 molecule (CD36 blood group))
- CEL (carboxyl ester lipase)
- CES1 (carboxylesterase 1)
- CETP (cholesteryl ester transfer protein)
- CPT1A (carnitine palmitoyltransferase 1A)
- CPT1B (carnitine palmitoyltransferase 1B)
- CPT2 (carnitine palmitoyltransferase 2)
- DGAT1 (diacylglycerol O-acyltransferase 1)
- DGAT2 (diacylglycerol O-acyltransferase 2)
- LIPA (lipase A, lysosomal acid type)
- LIPC (lipase C, hepatic type)
- LIPE (lipase E, hormone sensitive type)
- LIPF (lipase F, gastric type)
- LIPG (lipase G, endothelial type)
- LPL (lipoprotein lipase)
- MGLL (monoglyceride lipase)
- MOGAT1 (monoacylglycerol O-acyltransferase 1)
- MOGAT2 (monoacylglycerol O-acyltransferase 2)
- MOGAT3 (monoacylglycerol O-acyltransferase 3)
- MTTP (microsomal triglyceride transfer protein)
- P4HB (prolyl 4-hydroxylase subunit beta)
- PLB1 (phospholipase B1)
- PNLIP (pancreatic lipase)
- PNLIPRP1 (pancreatic lipase related protein 1)
- PNLIPRP2 (pancreatic lipase related protein 2 (gene/pseudogene))
- PNPLA3 (patatin like domain 3, 1-acylglycerol-3-phosphate O-acyltransferase)
- PNPLA4 (patatin like domain 4, phospholipase and triacylglycerol lipase)
- SLC27A1 (solute carrier family 27 member 1)
